Signature: Brain_Neben04_54genes
Species: Homo sapiens
Database: GeneSigDB
Description: Table 3 Genes in which expression levels correlate with unfavorable survival in 35 medulloblastoma patients
Tissue: Brain
Study organism: Human
Platform: Custom cDNA Array
Source paper: PMID 15126347, Table31

Genes (54):
- IL13RA2 (interleukin 13 receptor subunit alpha 2)
- PSMB1 (proteasome 20S subunit beta 1)
- ALDH1A1 (aldehyde dehydrogenase 1 family member A1)
- KIF17 (kinesin family member 17)
- MPL (MPL proto-oncogene, thrombopoietin receptor)
- SOX4 (SRY-box transcription factor 4)
- DAXX (death domain associated protein)
- KMT2A (lysine methyltransferase 2A)
- AOX1 (aldehyde oxidase 1)
- CDK8 (cyclin dependent kinase 8)
- THBS2 (thrombospondin 2)
- LHX1 (LIM homeobox 1)
- PMS2 (PMS1 homolog 2, mismatch repair system component)
- ETV6 (ETS variant transcription factor 6)
- NFIB (nuclear factor I B)
- CCNB1 (cyclin B1)
- MGMT (O-6-methylguanine-DNA methyltransferase)
- CXCL3 (C-X-C motif chemokine ligand 3)
- CYP4A11 (cytochrome P450 family 4 subfamily A member 11)
- TEAD2 (TEA domain transcription factor 2)
- TP53 (tumor protein p53)
- GABRA2 (gamma-aminobutyric acid type A receptor subunit alpha2)
- TOP2A (DNA topoisomerase II alpha)
- PRKDC (protein kinase, DNA-activated, catalytic subunit)
- NR4A2 (nuclear receptor subfamily 4 group A member 2)
- RHEB (Ras homolog, mTORC1 binding)
- YWHAG (tyrosine 3-monooxygenase/tryptophan 5-monooxygenase activation protein gamma)
- NFATC3 (nuclear factor of activated T cells 3)
- MAPK1 (mitogen-activated protein kinase 1)
- MKI67 (marker of proliferation Ki-67)
- CYP4B1 (cytochrome P450 family 4 subfamily B member 1)
- AURKA (aurora kinase A)
- STMN1 (stathmin 1)
- NSF (N-ethylmaleimide sensitive factor, vesicle fusing ATPase)
- CTNND1 (catenin delta 1)
- NRAS (NRAS proto-oncogene, GTPase)
- CDKN2D (cyclin dependent kinase inhibitor 2D)
- TNFRSF11A (TNF receptor superfamily member 11a)
- MYC (MYC proto-oncogene, bHLH transcription factor)
- INPP5D (inositol polyphosphate-5-phosphatase D)
- ARID4A (AT-rich interaction domain 4A)
- MAPK6 (mitogen-activated protein kinase 6)
- REL (REL proto-oncogene, NF-kB subunit)
- MCM5 (minichromosome maintenance complex component 5)
- NCAM1 (neural cell adhesion molecule 1)
- PPP2R1A (protein phosphatase 2 scaffold subunit Aalpha)
- CCNH (cyclin H)
- ERBB3 (erb-b2 receptor tyrosine kinase 3)
- DUSP9 (dual specificity phosphatase 9)
- TUBG1 (tubulin gamma 1)
- AKT2 (AKT serine/threonine kinase 2)
- CCND1 (cyclin D1)
- ARHGDIA (Rho GDP dissociation inhibitor alpha)
- NFRKB (nuclear factor related to kappaB binding protein)
